endoplasmic reticulum (part 2 of 2)
Saccharomyces cerevisiae S288C, Gene Ontology annotations

The irregular network of unit membranes, visible only by electron microscopy, that occurs in the cytoplasm of many eukaryotic cells. The membranes form a complex meshwork of tubular channels, which are often expanded into slitlike cavities called cisternae. The ER takes two forms, rough (or granular), with ribosomes adhering to the outer surface, and smooth (with no ribosomes attached).

Identifier: GO:0005783
Synonyms: ER
Parent terms: is a intracellular membrane-bounded organelle; part of cytoplasm; part of endomembrane system
Child terms with annotated genes: endoplasmic reticulum lumen (18); rough endoplasmic reticulum (11); endoplasmic reticulum quality control compartment (1); endoplasmic reticulum exit site (13); perinuclear endoplasmic reticulum (12); endoplasmic reticulum subcompartment (425); endoplasmic reticulum protein-containing complex (86)
Aspect: cellular component
Evidence codes: EXP inferred from experiment; HDA high-throughput direct assay; IBA biological aspect of ancestor; IDA direct assay; IEA electronic annotation; IGI genetic interaction; IMP mutant phenotype; IPI physical interaction; ISS sequence or structural similarity; NAS non-traceable author statement; TAS traceable author statement

Genes annotated directly, continued:
- OPY2: located in, HDA PMID:26928762
- ORM1: located in, HDA PMID:14562095; IDA PMID:20182505; HDA PMID:26928762
- ORM2: located in, HDA PMID:14562095; IDA PMID:20182505
- OSH2: located in, IDA PMID:12727870
- OSM1 (fumarate reductase): located in, IDA PMID:25378625
- OST1 (dolichyl-diphosphooligosaccharide--protein glycotransferase subunit OST1): located in, HDA PMID:26928762; IEA
- OST2: located in, HDA PMID:26928762
- OST3: located in, HDA PMID:26928762
- OST6: located in, HDA PMID:26928762
- OSW7: located in, HDA PMID:26928762
- PBN1: located in, HDA PMID:26928762; IDA PMID:9649520
- PBR1: located in, HDA PMID:14562095; HDA PMID:14690591; HDA PMID:26928762
- PDI1 (protein disulfide isomerase PDI1): is active in, IBA | located in, HDA PMID:26928762
- PEP4: located in, HDA PMID:26928762
- PER1: located in, IDA PMID:17021251
- PER33 (Per33p): is active in, IBA | located in, HDA PMID:14562095; IDA PMID:20498018; HDA PMID:26928762; IEA
- PEX11: located in, IDA PMID:20028986
- PEX19: located in, IDA PMID:16009135
- PEX29: located in, HDA PMID:26928762; IDA PMID:27129769
- PEX3: located in, IDA PMID:16009135
- PEX30: located in, HDA PMID:26928762; IDA PMID:27129769
- PEX31: located in, HDA PMID:26928762
- PFA4: is active in, IBA | located in, IDA PMID:16647879; HDA PMID:26928762
- PGA2: is active in, IBA | located in, HDA PMID:14562095; HDA PMID:14690591; HDA PMID:26928762
- PGA3: located in, HDA PMID:14562095; HDA PMID:26928762
- PHM7: located in, HDA PMID:26928762
- PHO3: located in, HDA PMID:26928762
- PHO84: located in, HDA PMID:26928762
- PHO86 (Pho86p): located in, IDA PMID:10655492; HDA PMID:26928762
- PHO89: located in, HDA PMID:26928762
- PHS1: located in, HDA PMID:14562095; HDA PMID:26928762
- PIS1: located in, HDA PMID:26928762
- PKR1: located in, HDA PMID:26928762
- PLB1: is active in, IBA | located in, IDA PMID:25258318
- PMT1: is active in, IBA | located in, HDA PMID:26928762
- PMT2: is active in, IBA | located in, HDA PMID:26928762
- PMT3: is active in, IBA | located in, HDA PMID:26928762
- PMT4: is active in, IBA | located in, HDA PMID:26928762
- PMT5: is active in, IBA | located in, HDA PMID:26928762
- PMT6: is active in, IBA | located in, HDA PMID:26928762
- PMT7 (putative dolichyl-phosphate-mannose--protein mannosyltransferase): is active in, IBA | located in, HDA PMID:14562095; HDA PMID:26928762
- POM33: is active in, IBA | located in, HDA PMID:14562095; IDA PMID:20498018; HDA PMID:26928762; IEA
- PRC1 (carboxypeptidase C PRC1): located in, HDA PMID:11914276
- PRM10: located in, HDA PMID:26928762
- PRM8: located in, IMP PMID:12101299; IDA PMID:12925749; IEA
- PRM9 (pheromone-regulated DUP240 family protein PRM9): located in, IPI with PRM8 PMID:12925749; HDA PMID:26928762
- PRY1 (sterol-binding protein): located in, HDA PMID:11914276
- PRY2: located in, HDA PMID:26928762
- PSG1 (Psg1p): located in, HDA PMID:26928762
- PUL3: located in, HDA PMID:26928762
- PUN1: located in, HDA PMID:26928762
- PUT7: located in, HDA PMID:26928762
- RAX2: located in, HDA PMID:26928762
- RCE1: located in, HDA PMID:26928762
- RDL1: located in, HDA PMID:14562095
- RER2: is active in, IBA | located in, IDA PMID:11442630; IDA PMID:24868093; HDA PMID:26928762; IDA PMID:9858571; 1 more
- RFT1: located in, HDA PMID:26928762
- RHO1: located in, HDA PMID:26928762
- RHO4 (Rho family GTPase RHO4): located in, HDA PMID:26928762
- RIM21: located in, HDA PMID:26928762
- RMD8: located in, HDA PMID:26928762
- ROT1: located in, HDA PMID:14562095; HDA PMID:26928762; IEA
- ROT2: located in, HDA PMID:26928762; IEA
- ROY1: located in, HDA PMID:26928762
- RPN1: located in, HDA PMID:11914276
- RSB1: located in, IDA PMID:12034738
- RSN1: located in, HDA PMID:26928762
- RSR1: located in, HDA PMID:26928762
- RTA1: located in, HDA PMID:26928762
- RTN1: located in, HDA PMID:14562095; IDA PMID:16002643; HDA PMID:26928762
- RTN2: located in, HDA PMID:14562095
- SAC1 (phosphatidylinositol-3-phosphatase SAC1): is active in, IBA | located in, HDA PMID:26928762
- SAM3: located in, HDA PMID:26928762; IEA
- SAR1: located in, IDA PMID:9023343
- SAY1: located in, HDA PMID:14562095; IDA PMID:24868093; HDA PMID:26928762
- SBH1: located in, HDA PMID:26928762; IDA PMID:27831485
- SCJ1: is active in, IBA | located in, HDA PMID:26928762
- SCP160: located in, IDA PMID:23222640
- SCS2: located in, IDA PMID:12727870; HDA PMID:26928762
- SCS3: located in, HDA PMID:14562095; HDA PMID:26928762; IDA PMID:29526591
- SCS7: is active in, IBA | located in, HDA PMID:14562095; HDA PMID:26928762
- SCT1: is active in, IBA | located in, HDA PMID:14562095; IDA PMID:19525420; HDA PMID:26928762
- SCW10: located in, HDA PMID:11914276
- SEC11: located in, IDA PMID:11058593
- SEC12: located in, HDA PMID:26928762; IDA PMID:8707815; IEA
- SEC13: located in, IDA PMID:9023343
- SEC20: is active in, IBA | located in, HDA PMID:11914276; HDA PMID:26928762; IDA PMID:8334998
- SEC22: located in, HDA PMID:26928762; IDA PMID:9580559
- SEC23: located in, HDA PMID:26928762; IDA PMID:9023343
- SEC24: located in, IDA PMID:9023343
- SEC31 (Sec31p): located in, IDA PMID:9023343
- SEC39: located in, HDA PMID:14562095; IDA PMID:15942868
- SEC4: located in, HDA PMID:26928762
- SEC59: located in, HDA PMID:26928762
- SEC61: located in, HDA PMID:26928762
- SEC62: located in, HDA PMID:14562095; HDA PMID:26928762; IDA PMID:27831485
- SEC63 (protein-transporting protein SEC63): located in, HDA PMID:14562095; HDA PMID:26928762; IDA PMID:27831485
- SEC66: located in, HDA PMID:14562095; HDA PMID:26928762; IDA PMID:27831485
- SEC72: located in, HDA PMID:14562095; HDA PMID:26928762
- SEI1: located in, IDA PMID:18093937; IDA PMID:31594806
- SEY1: is active in, IBA | located in, IDA PMID:19665976; HDA PMID:26928762
- SFB3: located in, HDA PMID:26928762
- SGE1 (Sge1p): located in, HDA PMID:26928762
- SGT1: is active in, IDA PMID:34192536
- SHE10: located in, HDA PMID:26928762
- SHO1: located in, HDA PMID:26928762
- SHR3: located in, HDA PMID:26928762
- SHR5: located in, HDA PMID:26928762
- SIL1 (Sil1p): is active in, IBA | located in, HDA PMID:26928762; IEA
- SIM1: located in, HDA PMID:26928762
- SIP3: is active in, IBA | located in, HDA PMID:26928762
- SLC1: is active in, IBA | located in, HDA PMID:26928762
- SLD7: located in, HDA PMID:14690591
- SLG1: located in, HDA PMID:26928762
- SLY1: located in, IDA PMID:10747087; IGI with SEC12 PMID:15958490
- SLY41: located in, HDA PMID:14562095; IDA PMID:23613772
- SMP3: located in, HDA PMID:26928762
- SND2: located in, HDA PMID:26928762
- SND3: located in, HDA PMID:26928762; IDA PMID:27905431; IEA
- SOP4: located in, IDA PMID:12230471; HDA PMID:26928762
- SPC1: located in, HDA PMID:26928762
- SPC2: located in, HDA PMID:26928762
- SPC3 (signal peptidase complex subunit SPC3): located in, HDA PMID:26928762
- SPF1: located in, HDA PMID:26928762
- SPG1: located in, HDA PMID:26928762
- SPG3 (Spg3p): located in, HDA PMID:26928762
- SPO1: is active in, IBA | located in, IDA PMID:17179081
- SPO7: located in, HDA PMID:26928762
- SPT14: located in, IMP PMID:9079905
- SPT23: located in, HDA PMID:26928762
- SRP101: located in, HDA PMID:26928762
- SRP54: located in, EXP PMID:10676815; HDA PMID:26928762; IEA
- SSH1: located in, HDA PMID:26928762
- SSH4: located in, HDA PMID:26928762
- SSM4: located in, HDA PMID:26928762
- SSO2: located in, HDA PMID:11914276
- SSS1: located in, HDA PMID:26928762
- SSU1: located in, HDA PMID:26928762
- SSY1 (Ssy1p): located in, HDA PMID:26928762
- STE14: is active in, IBA | located in, HDA PMID:26928762; IEA
- STE24 (zinc metalloprotease): located in, HDA PMID:26928762
- STE3: located in, HDA PMID:26928762
- STT3: located in, HDA PMID:26928762
- SVP26: located in, HDA PMID:14562095
- SWF1: is active in, IBA | located in, HDA PMID:26928762
- SWH1: located in, IDA PMID:12727870
- TAT1: located in, HDA PMID:26928762
- TAT2: located in, HDA PMID:26928762
- TCB1: is active in, IBA | located in, HDA PMID:26928762
- TCB2: is active in, IBA | located in, HDA PMID:26928762
- TDA4: is active in, IBA | located in, HDA PMID:26928762
- TDA5: located in, HDA PMID:26928762
- TED1: is active in, IBA | located in, HDA PMID:14562095; HDA PMID:26928762
- THI73: located in, IDA PMID:16850348
- TIP20: located in, IDA PMID:11739780
- TNA1 (Tna1p): located in, IDA PMID:34498791
- TOH1 (Toh1p): located in, HDA PMID:26928762
- TPO5: located in, HDA PMID:26928762
- TSC10: located in, HDA PMID:11914276; HDA PMID:14562095; HDA PMID:26928762; IEA
- TSC13: is active in, IBA | located in, HDA PMID:22842922; HDA PMID:26928762
- TSC3: located in, HDA PMID:26928762
- TYW1: located in, HDA PMID:14562095; IEA
- UBC6: is active in, IBA | located in, HDA PMID:26928762
- UBC7 (E2 ubiquitin-conjugating protein UBC7): is active in, IBA | located in, HDA PMID:26928762
- UBP1: located in, IDA PMID:15635103; HDA PMID:26928762
- UBP15: located in, HDA PMID:26928762
- UBX2 (Ubx2p): is active in, IBA | located in, HDA PMID:14562095; HDA PMID:26928762
- UBX3: is active in, IBA | located in, HDA PMID:26928762
- UBX7: is active in, IBA | located in, HDA PMID:14562095; HDA PMID:26928762; IEA
- UFE1: is active in, IBA | located in, HDA PMID:26928762; IDA PMID:8612273
- UIP4: located in, IDA PMID:11056382; HDA PMID:26928762
- ULI1: located in, HDA PMID:26928762
- USA1: located in, HDA PMID:26928762
- USE1: is active in, IBA | located in, HDA PMID:26928762
- VBA2: located in, HDA PMID:26928762
- VBA3 (basic amino acid transporter): located in, HDA PMID:26928762
- VEL1: located in, HDA PMID:26928762
- VLD1: located in, HDA PMID:26928762
- VMA21: located in, HDA PMID:26928762
- VPH2: located in, HDA PMID:26928762
- VPS20: located in, IDA PMID:31273031
- VPS4: located in, HDA PMID:11914276
- VPS62 (Vps62p): located in, HDA PMID:26928762
- VPS64 (Vps64p): located in, IDA PMID:23625923; HDA PMID:26928762
- VPS70: located in, HDA PMID:26928762
- VTC1: located in, IDA PMID:17079729
- VTC2: is active in, IBA | located in, IDA PMID:17079729
- VTC3: is active in, IBA | located in, IDA PMID:17079729
- VTC4: is active in, IBA | located in, IDA PMID:17079729
- WBP1: located in, IDA PMID:12860997; IDA PMID:1724755
- YAL064W-B (uncharacterized protein): located in, HDA PMID:26928762
- YBR013C: located in, HDA PMID:26928762
- YBR096W: located in, HDA PMID:14562095
- YBR287W: located in, HDA PMID:14562095
- YBT1: located in, HDA PMID:26928762
- YCK1: located in, HDA PMID:11914276
- YCT1: located in, HDA PMID:14562095
- YCX1: is active in, IDA PMID:36965615
- YDC1 (alkaline dihydroceramidase): located in, IDA PMID:10900202
- YDL241W: located in, HDA PMID:26928762
- YDR476C: located in, HDA PMID:14562095; HDA PMID:26928762; IEA
- YDR524C-B: located in, HDA PMID:26928762
- YEA4: located in, IDA PMID:10788474; IEA
- YEL068C: located in, HDA PMID:26928762
- YER053C-A: located in, HDA PMID:14562095
- YER076C: located in, HDA PMID:26928762
- YET1: located in, HDA PMID:14562095; IDA PMID:20378542; HDA PMID:26928762; IEA
- YET2: located in, HDA PMID:26928762; IEA
- YET3: located in, HDA PMID:11914276; IDA PMID:20378542; HDA PMID:26928762; IEA
- YFR018C: located in, HDA PMID:26928762
- YFT2: located in, IDA PMID:29526591
- YGL041C-B: located in, HDA PMID:26928762
- YGL140C (uncharacterized protein): located in, HDA PMID:26928762
- YGL194C-A: located in, HDA PMID:26928762
- YGL204C: located in, HDA PMID:26928762; IEA
- YGL230C: located in, HDA PMID:26928762
- YGR016W (uncharacterized protein): located in, HDA PMID:26928762
- YGR026W: is active in, IBA | located in, HDA PMID:26928762
- YHL042W: located in, IDA PMID:31945465
- YHR140W: is active in, IBA | located in, HDA PMID:22842922; IDA PMID:31945465
- YHR212W-A: located in, HDA PMID:26928762
- YIL089W (uncharacterized protein): located in, IDA PMID:21777356
- YIM1: located in, HDA PMID:26928762
- YIP1: located in, HDA PMID:26928762
- YIP3: located in, IDA PMID:16002643
- YJR015W (uncharacterized protein): located in, HDA PMID:14562095; HDA PMID:26928762
- YJU3: located in, EXP PMID:14562095; HDA PMID:26928762; IEA
- YKE4: located in, IDA PMID:16760462; HDA PMID:26928762
- YKL107W: located in, IDA PMID:31115629
- YMR316C-A: located in, HDA PMID:26928762
- YNL046W: located in, HDA PMID:14562095
- YNL058C: located in, HDA PMID:26928762
- YNL095C: located in, HDA PMID:26928762
- YNL146W: located in, HDA PMID:14562095; HDA PMID:26928762
- YNL194C: located in, HDA PMID:11914276
- YNR021W: located in, HDA PMID:14562095; HDA PMID:26928762; IEA
- YNR048W: is active in, IBA | located in, HDA PMID:26928762
- YNR065C: located in, HDA PMID:26928762
- YOL162W: located in, HDA PMID:26928762
- YOP1: located in, IDA PMID:16469703; HDA PMID:22842922; HDA PMID:26928762; IDA PMID:27831485
- YOR032W-A: located in, HDA PMID:26928762
- YOS9: located in, HDA PMID:26928762; IEA
- YPC1 (phytoceramidase): located in, IDA PMID:10900202; HDA PMID:26928762
- YPL264C: located in, IDA PMID:31945465
- YPQ1 (cationic amino acid transporter): located in, HDA PMID:26928762
- YPR003C: located in, HDA PMID:14562095
- YPR027C: located in, HDA PMID:26928762
- YPR063C: located in, HDA PMID:14562095
- YPR071W: located in, HDA PMID:26928762
- YPS7: located in, HDA PMID:14562095
- YPT11 (Rab family GTPase YPT11): located in, IDA PMID:16980630; IDA PMID:23427260
- YPT52: located in, EXP PMID:21389113; IEA
- YRO2: located in, HDA PMID:26928762
- YSP3: located in, HDA PMID:26928762
- YSR3: located in, IDA PMID:10477278; IDA PMID:10531356
- YSY6: is active in, IBA | located in, HDA PMID:14562095; HDA PMID:26928762; IEA
- YUR1: is active in, IBA | located in, HDA PMID:26928762
- ZRG17: located in, HDA PMID:14562095; IDA PMID:15961382; HDA PMID:26928762
- ZRT1: located in, HDA PMID:26928762
- ZRT2: located in, HDA PMID:26928762
- ZRT3: located in, HDA PMID:26928762

Genes annotated directly: is active in, IBA (39):
CPR2, CPR4, CPR8, CST26, ERD2, ERF2, ERP1, ERV2, ERV25, ERV41, FAA2, FAA3, FAA4, FES1, FPR2, KRE2, KTR1, KTR2, KTR3, KTR4, KTR7, LAM1, MMM1, MUM3, PFA3,
PFA5, PLB2, PLB3, PMR1, SEC21, SGM1, SRT1, TCB3, UBX6, USO1, VMA22, VTC5, YOR365C, YPT1

Genes annotated directly: located in, IEA (14):
- BET3 (TRAPP complex core subunit BET3)
- BET5 (TRAPP subunit BET5)
- FMN1 (riboflavin kinase)
- MMP1 (S-methylmethionine permease MMP1)
- NOB1 (rRNA-binding endoribonuclease)
- RER1 (protein retrieval receptor)
- SEC16 (COPII coat assembly protein SEC16)
- SED4 (GTPase-activating protein SED4)
- SLI1 (N-acetyltransferase)
- SMA2 (Sma2p)
- TRS20 (TRAPP subunit TRS20)
- TRS23 (TRAPP subunit TRS23)
- TRS31 (TRAPP subunit TRS31)
- TRS33 (Trs33p)

Complexes and other annotated entities (9):
- CDC48-NPL4-UFD1 AAA ATPase complex: located in, IDA PMID:12847084
- COPII vesicle coat complex: located in, IDA PMID:9023343
- CUE1-UBC7 ubiquitin-conjugating enzyme complex: located in, IDA PMID:9388185
- Dsl1 tethering complex: located in, IDA PMID:21550981
- Endoplasmic Reticulum Membrane Complex: located in, IDA PMID:25313861
- HRD1 E3 ubiquitin ligase complex: located in, IDA PMID:16873066
- MST27-MST28 vesicle formation complex: located in, IDA PMID:12925749
- Nem1-Spo7 phosphatase complex: located in, IDA PMID:9822591
- TRAPPI protein complex: located in, IDA PMID:11239471

Further genes annotated to more specific terms (106):
ACC1, ALG11, ALG14, ALG5, ANP1, AQY2, ATG2, ATG39, ATG40, ATG9, BET1, BOS1, CDC25, CHO1, CSF1, CSM4, CWH41, CYR1, DER1, EMC3, EMP47, ERD1, ERG25, ERG7, FMO1,
GEM1, GMH1, GOS1, GPI15, GRX6, GYP8, HOB2, HRI1, IRA2, IST2, IZH4, KAR5, KRE6, KSH1, LAM4, LAM6, LDB16, LDO16, LDO45, LEC1, MAY24, MDM10, MDM12, MDM34, MMR1,
MTC6, NCP1, NEL1, NPL4, OCH1, OSH3, OSH6, OSH7, OST4, OST5, PAH1, PDR16, PEX15, PGA1, PPG1, PRE1, PSD1, RAS2, RCR1, SBH2, SCS22, SED5, SFB2, SFH5, SFT1,
SHE3, SKN1, SLP1, SMF3, SMY2, SNL1, SRP102, SRP72, SUR2, SVF1, SWA2, SWP1, UFD1, UIP5, VAN1, VMS1, VNX1, VOA1, VRG4, VTI1, WHI3, WSC4, YBL100C, YBR196C-A, YBR220C,
YIF1, YKT6, YOS1, YPF1, YPR170W-B, YSP2
